Compound: WAY-359617
Species: Homo sapiens
Database: Probes & Drugs

Targets (10):
- CYP1A2 (cytochrome P450 family 1 subfamily A member 2): biochemical pActivity 4.65
- CYP2C19 (cytochrome P450 family 2 subfamily C member 19): biochemical pActivity 5.75
- CYP2C9 (cytochrome P450 family 2 subfamily C member 9): biochemical pActivity 5.7
- CYP2D6 (cytochrome P450 family 2 subfamily D member 6 (gene/pseudogene)): biochemical pActivity 4.95
- CYP3A4 (cytochrome P450 family 3 subfamily A member 4): biochemical pActivity 5.05
- KMT2A (lysine methyltransferase 2A): biochemical pActivity 5.5
- LMNA (lamin A/C): biochemical pActivity 4.65
- MAPT (microtubule associated protein tau): biochemical pActivity 5.0
- MEN1 (menin 1): biochemical pActivity 5.5
- RORC (RAR related orphan receptor C): biochemical pActivity 5.1
